Organism: Schizosaccharomyces pombe
Source: Gene Ontology annotations
Aspect: molecular function
Evidence codes: IBA biological aspect of ancestor; IEA electronic annotation; ISO sequence orthology

Genes annotated directly (2):
- fas1 (fatty acid synthase beta subunit Fas1): enables, IEA; ISO
- htd2 (3-hydroxyacyl-ACP dehydratase Htd2): enables, IBA

GO term: (3R)-hydroxyacyl-[acyl-carrier-protein] dehydratase activity
Catalysis of the reaction: a (3R)-hydroxyacyl-[acyl-carrier-protein] = a (2E)-enoyl-[acyl-carrier-protein] + H2O.
Identifier: GO:0019171
Synonyms: 3-hydroxyacyl-[acyl-carrier protein] dehydratase activity; 3-hydroxyacyl-ACP dehydratase activity
Parent terms: is a hydro-lyase activity
